Gene set: Carnitine Palmitoyl Transferase 2 Deficiency
Species: Homo sapiens
Database: Harmonizome dataset DisGeNET Gene-Disease Associations
Link: https://www.disgenet.org/browser/0/1/0/C0342790
Set type: disease
Association: gene-disease associations curated from genetic association studies
Measurement: genetic association by data aggregation from genome-wide association and other genetic association studies

Genes (11):
SLC25A20 CPT2 EHHADH ETFDH CHPT1 MB FGF21 HADHA GBE1 CS DHDDS
